Organism: Homo sapiens
Source: miEAA, NPInter mature

microRNAs (58):
hsa-miR-148a-3p, hsa-miR-25-3p, hsa-miR-30e-3p, hsa-miR-424-5p, hsa-miR-140-3p, hsa-miR-379-3p, hsa-miR-5590-3p, hsa-miR-199b-5p, hsa-miR-410-3p, hsa-miR-495-3p, hsa-miR-34a-3p, hsa-miR-15b-5p, hsa-miR-487a-3p, hsa-miR-30d-3p, hsa-miR-200c-3p, hsa-miR-143-3p, hsa-miR-7-2-3p, hsa-miR-4325, hsa-miR-340-5p, hsa-miR-92b-3p, hsa-miR-16-1-3p, hsa-miR-32-3p, hsa-miR-33a-3p, hsa-miR-199a-5p, hsa-miR-3188,
hsa-miR-433-3p, hsa-miR-30b-3p, hsa-miR-323a-3p, hsa-miR-219a-5p, hsa-miR-363-3p, hsa-miR-942-5p, hsa-miR-3130-3p, hsa-miR-3529-5p, hsa-miR-142-3p, hsa-miR-92a-1-5p, hsa-miR-205-5p, hsa-miR-593-3p, hsa-miR-2116-3p, hsa-miR-195-3p, hsa-miR-200b-5p, hsa-miR-497-3p, hsa-miR-367-3p, hsa-miR-33b-3p, hsa-miR-670-5p, hsa-miR-221-3p, hsa-miR-302d-3p, hsa-miR-503-3p, hsa-miR-154-3p, hsa-miR-582-3p, hsa-miR-186-3p,
hsa-miR-136-3p, hsa-miR-5688, hsa-miR-425-5p, hsa-miR-429, hsa-miR-217-5p, hsa-miR-28-3p, hsa-miR-374a-3p, hsa-miR-377-3p

microRNA set: HECTD1
